positive regulation of cilium assembly
Mus musculus, Gene Ontology annotations

Any process that activates or increases the frequency, rate or extent of the formation of a cilium.

Identifier: GO:0045724
Synonyms: up regulation of cilium assembly; up-regulation of cilium assembly; upregulation of cilium assembly
Parent terms: is a positive regulation of plasma membrane bounded cell projection assembly; is a regulation of cilium assembly; is a positive regulation of organelle assembly
Regulates: positively regulates cilium assembly
Child terms with annotated genes: positive regulation of non-motile cilium assembly (12); positive regulation of motile cilium assembly (2)
Aspect: biological process
Evidence codes: IBA biological aspect of ancestor; IEA electronic annotation; IMP mutant phenotype; ISO sequence orthology; ISS sequence or structural similarity

Genes annotated directly (16):
- Arhgap35 (Rho GTPase activating protein 35): involved in, IMP PMID:26859289
- Bbs4 (Bardet-Biedl syndrome 4): acts upstream of or within, IMP (positively regulates cilium assembly) PMID:15173597
- Ccp110 (centriolar coiled coil protein 110): involved in, IMP PMID:26965371
- Cep120 (centrosomal protein 120): involved in, IMP PMID:25251415
- Dzip1 (DAZ interacting protein 1): acts upstream of or within, IMP PMID:27979967 | involved in, IMP PMID:25860027
- Entr1 (endosome associated trafficking regulator 1): involved in, ISS; IBA; IEA; ISO
- Fuz (fuzzy planar cell polarity protein): involved in, IMP PMID:21935430; ISO
- Gsk3b (glycogen synthase kinase 3 beta): involved in, IMP PMID:25860027
- Ift88 (intraflagellar transport 88): involved in, ISS; ISO
- Kctd17 (potassium channel tetramerisation domain containing 17): involved in, IBA; ISO
- Mns1 (meiosis-specific nuclear structural protein 1): involved in, IMP PMID:22396656
- Ppp1r35 (protein phosphatase 1, regulatory subunit 35): involved in, IMP PMID:32628936; IBA
- Rabl3 (RAB, member RAS oncogene family-like 3): involved in, ISS; IEA; ISO
- Saxo1 (stabilizer of axonemal microtubules 1): involved in, ISO
- Tapt1 (transmembrane anterior posterior transformation 1): involved in, ISS; IBA; IEA; ISO
- Tmem216 (transmembrane protein 216): involved in, IMP PMID:38261656

Genes annotated directly: acts upstream of or within, ISO (5):
Akt1 Htt Lpar1 Rab11a Wdr44

Genes annotated directly: involved in, IEA; ISO (8):
Crocc, Ift20, Mark4, Ccdc88a, Rab11fip3, Rbx1, Cul3, Kctd10

Further genes annotated to more specific terms (12):
- Atmin (ATM interactor)
- Cep135 (centrosomal protein 135)
- Cpap (centrosome assembly and centriole elongation protein)
- Dynll1 (dynein light chain LC8-type 1)
- Hap1 (huntingtin-associated protein 1)
- Pqbp1 (polyglutamine binding protein 1)
- Rp1 (retinitis pigmentosa 1 (human))
- Septin9 (septin 9)
- Tmem67 (transmembrane protein 67)
- Ttbk2 (tau tubulin kinase 2)
- Wrap73 (WD repeat containing, antisense to Trp73)
- Zmynd10 (zinc finger, MYND domain containing 10)
